Set: TG(20:3n6/24:1(15Z)/22:4(7Z,10Z,13Z,16Z))
Species: Homo sapiens
Database: Harmonizome dataset HMDB Metabolites of Enzymes
Link: http://www.hmdb.ca/metabolites/HMDB53824
Set type: metabolite
Association: protein-metabolite associations by manual literature curation
Measurement: association by literature curation

Genes (34):
APOA1, MGLL, CPT2, P4HB, PNLIPRP2, MOGAT2, LIPF, DGAT2, LIPE, APOC3, CEL, APOA4, PNLIP, PNPLA3, PNPLA4, APOA5, CETP, CPT1B, CD36, DGAT1, LPL, SLC27A1, LIPG, MOGAT1, PLB1,
APOB, MTTP, PNLIPRP1, LIPC, APOE, MOGAT3, CPT1A, CES1, LIPA
